Immunoglobulin epsilon Fc receptor gamma (FCERG)
Therapeutic Target Database, successful target

Gene: FCER1G
Synonyms: IgE Fc receptor subunit gamma; High affinity immunoglobulin epsilon receptor subunit gamma; FceRI gamma; FcRgamma; Fc receptor gamma-chain
Class: Immunoglobulin
Function: As a component of the high-affinity immunoglobulin E (IgE) receptor, mediates allergic inflammatory signaling in mast cells. As a constitutive component of interleukin-3 receptor complex, selectively mediates interleukin 4/IL4 production by basophils, priming T-cells toward effector T-helper 2 subset. Associates with pattern recognition receptors CLEC4D and CLEC4E to form a functional signaling complex in myeloid cells. Binding of mycobacterial trehalose 6,6'-dimycolate (TDM) to this receptor complex leads to phosphorylation of ITAM, triggering activation of SYK, CARD9 and NF-kappa-B, consequently driving maturation of antigen-presenting cells and shaping antigen-specific priming of T-cells toward effector T-helper 1 and T-helper 17 cell subtypes. May function cooperatively with other activating receptors. Functionally linked to integrin beta-2/ITGB2-mediated neutrophil activation. Also involved in integrin alpha-2/ITGA2-mediated platelet activation. Adapter protein containing an immunoreceptor tyrosine-based activation motif (ITAM) that transduces activation signals from various immunoreceptors.

Drugs by highest clinical status
Approved: Omalizumab (modulator); Benzylpenicilloyl Polylysine (binder)
Investigative: Fucose (inhibitor); Alpha-D-Mannose (inhibitor)
